Organism: Rattus norvegicus
Source: Gene Ontology annotations
Aspect: biological process
Evidence codes: IBA biological aspect of ancestor; IEA electronic annotation; IMP mutant phenotype; ISO sequence orthology; ISS sequence or structural similarity

Genes annotated directly (11):
- Cntnap2 (contactin associated protein 2): involved in, IEA; ISO
- Crhr1 (corticotropin releasing hormone receptor 1): involved in, IEA
- Drd2 (dopamine receptor D2): acts upstream of or within, ISO | involved in, IMP PMID:27007845; IEA
- Htr2a (5-hydroxytryptamine receptor 2A): involved in, IEA
- Htr2c (5-hydroxytryptamine receptor 2C): involved in, IEA
- Nrxn1 (neurexin 1): acts upstream of, ISS; ISO | involved in, IBA; ISO
- Nrxn2 (neurexin 2): involved in, IBA; ISO
- Nrxn3 (neurexin 3): involved in, IBA; ISO
- Septin5 (septin 5): involved in, ISS; ISO
- Shank1 (SH3 and multiple ankyrin repeat domains 1): involved in, IEA; ISO
- Shank2 (SH3 and multiple ankyrin repeat domains 2): involved in, ISS; ISO

Genes annotated directly: acts upstream of or within, ISO (31):
- Trmt1l (tRNA methyltransferase 1-like)
- Nr4a3 (nuclear receptor subfamily 4, group A, member 3)
- Bbs1 (Bardet-Biedl syndrome 1)
- Met (MET proto-oncogene, receptor tyrosine kinase)
- Unc79 (unc-79 subunit of NALCN channel complex)
- Ulk4 (unc-51 like kinase 4)
- Slc1a2 (solute carrier family 1 member 2)
- Grik1 (glutamate ionotropic receptor kainate type subunit 1)
- Rnf180 (ring finger protein 180)
- Gabrg2 (gamma-aminobutyric acid type A receptor subunit gamma 2)
- Bbs4 (Bardet-Biedl syndrome 4)
- Slc7a11 (solute carrier family 7 member 11)
- Pcdh17 (protocadherin 17)
- Mafg (MAF bZIP transcription factor G)
- Zfhx2 (zinc finger homeobox 2)
- Ndufs4 (NADH:ubiquinone oxidoreductase subunit S4)
- Sptbn4 (spectrin, beta, non-erythrocytic 4)
- Naglu (N-acetyl-alpha-glucosaminidase)
- Slitrk5 (SLIT and NTRK-like family, member 5)
- Pax5 (paired box 5)
- Adam2 (ADAM metallopeptidase domain 2)
- Tpgs1 (tubulin polyglutamylase complex subunit 1)
- Bbs2 (Bardet-Biedl syndrome 2)
- Alk (ALK receptor tyrosine kinase)
- Slc32a1 (solute carrier family 32 member 1)
- Atp6v1b1 (ATPase H+ transporting V1 subunit B1)
- Slitrk1 (SLIT and NTRK-like family, member 1)
- Ncstn (nicastrin)
- Gabrb3 (gamma-aminobutyric acid type A receptor subunit beta 3)
- Grm7 (glutamate metabotropic receptor 7)
- Slc10a4 (solute carrier family 10, member 4)

Genes annotated directly: involved in, ISO (6):
- Pten (phosphatase and tensin homolog)
- Slc1a1 (solute carrier family 1 member 1)
- Tuba1a (tubulin, alpha 1A)
- Shank3 (SH3 and multiple ankyrin repeat domains 3)
- Fgfbp3 (fibroblast growth factor binding protein 3)
- Nlgn3 (neuroligin 3)

Further genes annotated to more specific terms (163):
Glrb, Chrna4, Grm2, Hexa, Ncam1, Cacna1a, Cln8, Npc1, Prex2, Rnf170, Fabp1, Dmbx1, Ctns, Gbx1, Drd1, Kalrn, Atxn1, Mapre3, Crebbp, Fadd, Snca, Chrna6, Gal, Ntsr1, Homer1,
Fgf12, Eps8, Sncg, Chrnb4, Chd7, Drd3, Ppt1, Clcn3, Oprl1, Uchl3, Mapt, Mir96, Zmpste24, Hoxd10, Pcdh15, Tshr, App, Adam22, Tmod1, Tbce, Arcn1, Hipk2, Hcrt, Pafah1b1, Ghsr,
Fgf2, En1, Wdr47, Asip, Drd4, Homer2, Grin2d, Cacna1c, Src, Penk, Slitrk6, Cartpt, Agrp, Chrna5, Ghrl, Atg7, Btbd9, Kcnma1, Fxn, Abl2, Hoxd9, Sez6l, Dbh, Id2, Foxa2,
Pbx3, Efnb3, Abhd12, Scn1a, Vps13a, Parp1, Chrnb1, Dab1, Prlhr, Bdnf, Cstb, Kcnj10, Ehmt2, Oprd1, Klhl1, Crhbp, Gip, Chrna7, Chl1, Inpp5f, Lep, Chrna3, Sdk1, Usp46, Ppara,
Ap3b2, Adh1c, Ntan1, Adra1b, Aldh2, Atp1a2, Htr3a, Trh, Mecp2, Pnoc, Nlgn2, Nr4a2, Chrnb2, Gpr39, Ntf4, Zic1, Cdk5, Sez6, Dmrt3, Cacnb4, Cend1, Ngf, Nos1, Cxcl12, Otog,
Pmp22, Arrb2, Idua, Enpp1, Park7, Sez6l2, Oxr1, Atp1a3, Chat, Fkrp, Oprk1, Prkn, Hdac2, Cntn2, Glra1, Ppp1r1b, Uchl1, Hoxb8, Htr1a, Mir23a, Grin1, Scn8a, Lgi4, Epha4, Slc6a4,
Oprm1, Agtpbp1, Gigyf2, Ccnd2, Cnp, Tsc1, Srcin1, Htra2, Fgf14, Npy2r, Npy, Pum1, Fosb

GO term: adult behavior
Behavior in a fully developed and mature organism.
Identifier: GO:0030534
Synonyms: adult behavioral response to stimulus; adult behaviour; adult behavioural response to stimulus
Parent terms: is a behavior
Child terms with annotated genes: adult feeding behavior (12); adult locomotory behavior (114); behavioral response to nicotine (14); behavioral response to cocaine (27); behavioral response to ethanol (20)
